Organism: Homo sapiens
Source: miEAA, miRPathDB WikiPathways mature

microRNAs (14):
- hsa-miR-101-3p
- hsa-miR-148a-3p
- hsa-miR-152-3p
- hsa-miR-154-5p
- hsa-miR-199a-5p
- hsa-miR-200a-5p
- hsa-miR-200b-3p
- hsa-miR-200b-5p
- hsa-miR-221-3p
- hsa-miR-29c-3p
- hsa-miR-374b-5p
- hsa-miR-376c-3p
- hsa-miR-5572
- hsa-miR-7154-5p

microRNA set: Wnt Signaling in Kidney Disease
